# Leptin and CCK8 Activate Nodose Ganglia Neuron

Organism: Homo sapiens
Source: Enrichr library Elsevier Pathway Collection
Set type: genes taking part in a curated pathway
Resource: http://www.transgene.ru/disease-pathways/

Genes (25):
- ATF1 (activating transcription factor 1)
- CARTPT (CART prepropeptide)
- CCKAR (cholecystokinin A receptor)
- CREB1 (cAMP responsive element binding protein 1)
- EGR1 (early growth response 1)
- FOS (Fos proto-oncogene, AP-1 transcription factor subunit)
- GNA11 (G protein subunit alpha 11)
- HRAS (HRas proto-oncogene, GTPase)
- IPO7 (importin 7)
- IRS2 (insulin receptor substrate 2)
- JAK2 (Janus kinase 2)
- LEP (leptin)
- LEPR (leptin receptor)
- MAP2K1 (mitogen-activated protein kinase kinase 1)
- MAP2K2 (mitogen-activated protein kinase kinase 2)
- MAPK1 (mitogen-activated protein kinase 1)
- MAPK3 (mitogen-activated protein kinase 3)
- PCSK1 (proprotein convertase subtilisin/kexin type 1)
- PCSK2 (proprotein convertase subtilisin/kexin type 2)
- PLCB1 (phospholipase C beta 1)
- PTPN11 (protein tyrosine phosphatase non-receptor type 11)
- RHOA (ras homolog family member A)
- SOCS3 (suppressor of cytokine signaling 3)
- SRC (SRC proto-oncogene, non-receptor tyrosine kinase)
- STAT3 (signal transducer and activator of transcription 3)
